Organism: Mus musculus
Source: Enrichr library miRTarBase 2017
Set type: experimentally supported targets of a microRNA
Resource: http://mirtarbase.mbc.nctu.edu.tw/

Genes (134):
- St18 (suppression of tumorigenicity 18)
- Gfod1 (glucose-fructose oxidoreductase domain containing 1)
- Zfhx3 (zinc finger homeobox 3)
- Gnb4 (guanine nucleotide binding protein (G protein), beta 4)
- Runx1 (runt related transcription factor 1)
- Igf2 (insulin-like growth factor 2)
- Abcc9 (ATP-binding cassette, sub-family C member 9)
- Gabpb1 (GA repeat binding protein, beta 1)
- Rab9b (RAB9B, member RAS oncogene family)
- Sema6a (sema domain, transmembrane domain (TM), and cytoplasmic domain, (semaphorin) 6A)
- Supt7l (SPT7-like, STAGA complex gamma subunit)
- Hecw1 (HECT, C2 and WW domain containing E3 ubiquitin protein ligase 1)
- B4galt6 (UDP-Gal:betaGlcNAc beta 1,4-galactosyltransferase, polypeptide 6)
- Gfpt1 (glutamine fructose-6-phosphate transaminase 1)
- ZNF559-ZNF177
- ZNF613
- Htt (huntingtin)
- Ski (ski proto-oncogene)
- D630045J12Rik (RIKEN cDNA D630045J12 gene)
- Six4 (sine oculis-related homeobox 4)
- Onecut2 (one cut domain, family member 2)
- Akap10 (A kinase anchor protein 10)
- Wdr46 (WD repeat domain 46)
- Slc6a6 (solute carrier family 6 (neurotransmitter transporter, taurine), member 6)
- Ccpg1 (cell cycle progression 1)
- Chrna1 (cholinergic receptor nicotinic alpha 1 subunit)
- Enpp4 (ectonucleotide pyrophosphatase/phosphodiesterase 4)
- Rpusd2 (RNA pseudouridylate synthase domain containing 2)
- Nsun3 (NOL1/NOP2/Sun domain family member 3)
- Vps33b (vacuolar protein sorting 33B)
- Nxpe3 (neurexophilin and PC-esterase domain family, member 3)
- Ap1ar (adaptor-related protein complex 1 associated regulatory protein)
- Slc5a8 (solute carrier family 5 (iodide transporter), member 8)
- Tmco1 (transmembrane and coiled-coil domains 1)
- Apba1 (amyloid beta precursor protein binding family A member 1)
- Aplnr (apelin receptor)
- Prkcd (protein kinase C, delta)
- Ly96 (lymphocyte antigen 96)
- Has2 (hyaluronan synthase 2)
- Cox15 (cytochrome c oxidase assembly protein 15)
- Pstpip2 (proline-serine-threonine phosphatase-interacting protein 2)
- Zfp518b (zinc finger protein 518B)
- Calcr (calcitonin receptor)
- Rasal2 (RAS protein activator like 2)
- Ptprr (protein tyrosine phosphatase receptor type R)
- Rabgap1 (RAB GTPase activating protein 1)
- Sike1 (suppressor of IKBKE 1)
- Nbeal1 (neurobeachin like 1)
- Smarca2 (SWI/SNF related BAF chromatin remodeling complex subunit ATPase 2)
- Tbc1d24 (TBC1 domain family, member 24)
- Septin3 (septin 3)
- Tbx22 (T-box 22)
- Hif1an (hypoxia-inducible factor 1, alpha subunit inhibitor)
- Klf8 (Kruppel-like transcription factor 8)
- Casp8 (caspase 8)
- Htr1f (5-hydroxytryptamine (serotonin) receptor 1F)
- ZNF778
- Fsd1l (fibronectin type III and SPRY domain containing 1-like)
- Rfx3 (regulatory factor X, 3 (influences HLA class II expression))
- Ado (2-aminoethanethiol dioxygenase)
- Lrrc40 (leucine rich repeat containing 40)
- Steap2 (six transmembrane epithelial antigen of prostate 2)
- Eif2s1 (eukaryotic translation initiation factor 2, subunit 1 alpha)
- Gtf2h2 (general transcription factor II H, polypeptide 2)
- Drp2 (dystrophin related protein 2)
- Plag1 (pleiomorphic adenoma gene 1)
- Znrf3 (zinc and ring finger 3)
- Lin7a (lin-7 homolog A, crumbs cell polarity complex component)
- Wars2 (tryptophanyl tRNA synthetase 2 (mitochondrial))
- C3CER1
- Rgs8 (regulator of G-protein signaling 8)
- Insig2 (insulin induced gene 2)
- Trim5 (tripartite motif-containing 5)
- Rassf5 (Ras association (RalGDS/AF-6) domain family member 5)
- Zfp92 (zinc finger protein 92)
- Epas1 (endothelial PAS domain protein 1)
- Cd200r1 (CD200 receptor 1)
- Flrt1 (fibronectin leucine rich transmembrane protein 1)
- Ubn2 (ubinuclein 2)
- Appl1 (adaptor protein, phosphotyrosine interaction, PH domain and leucine zipper containing 1)
- Adra1b (adrenergic receptor, alpha 1b)
- Rorb (RAR-related orphan receptor beta)
- Sh2d2a (SH2 domain containing 2A)
- Tacr1 (tachykinin receptor 1)
- Rab3c (RAB3C, member RAS oncogene family)
- Tacr2 (tachykinin receptor 2)
- Ell2 (elongation factor for RNA polymerase II 2)
- Cdk7 (cyclin dependent kinase 7)
- Tent5a (terminal nucleotidyltransferase 5A)
- Tmem26 (transmembrane protein 26)
- Lifr (LIF receptor alpha)
- ZNF442
- Rassf2 (Ras association (RalGDS/AF-6) domain family member 2)
- Tmem170b (transmembrane protein 170B)
- Fbrs (fibrosin)
- Calcoco1 (calcium binding and coiled coil domain 1)
- Fam107a (family with sequence similarity 107, member A)
- Nqo2 (N-ribosyldihydronicotinamide quinone reductase 2)
- Zeb2 (zinc finger E-box binding homeobox 2)
- Asb7 (ankyrin repeat and SOCS box-containing 7)
- Gatc (glutamyl-tRNA amidotransferase subunit C)
- Entpd1 (ectonucleoside triphosphate diphosphohydrolase 1)
- Arhgef9 (CDC42 guanine nucleotide exchange factor 9)
- Gcnt4 (glucosaminyl (N-acetyl) transferase 4, core 2 (beta-1,6-N-acetylglucosaminyltransferase))
- Vdr (vitamin D (1,25-dihydroxyvitamin D3) receptor)
- Tmem245 (transmembrane protein 245)
- Cnih3 (cornichon family AMPA receptor auxiliary protein 3)
- Mylk4 (myosin light chain kinase family, member 4)
- Bcl2 (B cell leukemia/lymphoma 2)
- Cd28 (CD28 antigen)
- Il18r1 (interleukin 18 receptor 1)
- Ints8 (integrator complex subunit 8)
- Oxtr (oxytocin receptor)
- Txlnb (taxilin beta)
- Slc17a5 (solute carrier family 17 (anion/sugar transporter), member 5)
- Tsc22d3 (TSC22 domain family, member 3)
- Ccdc85a (coiled-coil domain containing 85A)
- Slc39a14 (solute carrier family 39 (zinc transporter), member 14)
- Pgm3 (phosphoglucomutase 3)
- Iglon5 (IgLON family member 5)
- Xrcc3 (X-ray repair complementing 3)
- Slc22a8 (solute carrier family 22 (organic anion transporter), member 8)
- Pakap (paralemmin A kinase anchor protein)
- Mavs (mitochondrial antiviral signaling protein)
- Vps37a (vacuolar protein sorting 37A)
- Egfl6 (EGF-like-domain, multiple 6)
- Asah2 (N-acylsphingosine amidohydrolase 2)
- Rasa2 (RAS p21 protein activator 2)
- Gramd1c (GRAM domain containing 1C)
- Bltp3b (bridge-like lipid transfer protein family member 3B)
- KIAA1755
- Fblim1 (filamin binding LIM protein 1)
- Mrgpre (MAS-related GPR, member E)
- Neu1 (neuraminidase 1)

Gene list: mmu-miR-1187
